# protein K48-linked deubiquitination

Organism: Macaca mulatta
Source: Gene Ontology annotations
Aspect: biological process
Evidence codes: IEA electronic annotation

A protein deubiquitination process in which a K48-linked ubiquitin chain, i.e. a polymer of ubiquitin formed by linkages between lysine residues at position 48 of the ubiquitin monomers, is removed from a protein.

Genes annotated directly: involved in, IEA (21):
BAP1, MINDY3, MINDY4, MINDY4B, OTUB1, OTUB2, OTUD4, OTUD5, OTUD7B, TNFAIP3, USP14, USP20, USP25, USP27X, USP33, USP34, USP37, USP5, USP8, VCPIP1, YOD1

Identifier: GO:0071108
Parent terms: is a protein deubiquitination
